Organism: Homo sapiens
Source: Enrichr library Reactome Pathways 2024
Set type: genes taking part in a curated pathway
Resource: https://reactome.org/download-data

Genes (9):
BDNF, SHC1, NTRK2, SOS1, HRAS, GRB2, NRAS, KRAS, NTF4

Gene list: Activated NTRK2 Signals Through RAS
